GO term: positive regulation of septation initiation signaling
Species: Candidozyma auris
Database: Gene Ontology annotations
Description: Any process that activates or increases the frequency, rate or extent of septation initiation signaling.
Identifier: GO:0031031
Synonyms: positive regulation of septation initiation network; positive regulation of septation initiation signalling; up regulation of septation initiation signaling; up-regulation of septation initiation signaling; upregulation of septation initiation signaling
Parent terms: is a regulation of septation initiation signaling; is a positive regulation of small GTPase mediated signal transduction
Regulates: positively regulates septation initiation signaling
Aspect: biological process
Evidence codes: IEA electronic annotation

Genes annotated directly: acts upstream of or within, IEA (4):
B9J08_001636, B9J08_001868, B9J08_002497, B9J08_003424
